regulation of early endosome to late endosome transport
Mus musculus, Gene Ontology annotations

Any process that modulates the frequency, rate or extent of early endosome to late endosome transport.

Identifier: GO:2000641
Parent terms: is a regulation of intracellular transport; is a regulation of vesicle-mediated transport
Regulates: regulates early endosome to late endosome transport
Child terms with annotated genes: negative regulation of early endosome to late endosome transport (2); positive regulation of early endosome to late endosome transport (9)
Aspect: biological process
Evidence codes: IBA biological aspect of ancestor; IEA electronic annotation; ISO sequence orthology; ISS sequence or structural similarity; TAS traceable author statement

Genes annotated directly (9):
- Chmp3 (charged multivesicular body protein 3): involved in, IEA
- Dennd10 (DENN domain containing 10): involved in, ISS; IBA; IEA
- Dnajc13 (DnaJ heat shock protein family (Hsp40) member C13): involved in, IEA; ISO
- Map2k1 (mitogen-activated protein kinase kinase 1): involved in, TAS PMID:19565474; IEA
- Map2k2 (mitogen-activated protein kinase kinase 2): involved in, TAS PMID:19565474; IEA
- Mapk1 (mitogen-activated protein kinase 1): involved in, TAS PMID:19565474; IEA
- Mapk3 (mitogen-activated protein kinase 3): involved in, TAS PMID:19565474; IEA
- Sh3glb1 (SH3-domain GRB2-like B1 (endophilin)): involved in, ISO
- Src (src proto-oncogene, non-receptor tyrosine kinase): involved in, IEA; ISO

Further genes annotated to more specific terms (11):
- Dab2 (disabled 2, mitogen-responsive phosphoprotein)
- Ezr (ezrin)
- Msn (moesin)
- Mtmr2 (myotubularin related protein 2)
- Nf2 (neurofibromin 2)
- Ptpn23 (protein tyrosine phosphatase, non-receptor type 23)
- Rab21 (RAB21, member RAS oncogene family)
- Rdx (radixin)
- Snx12 (sorting nexin 12)
- Snx3 (sorting nexin 3)
- Vps11 (VPS11, CORVET/HOPS core subunit)
